Disease: Ventricular Septal Defect 3
Species: Homo sapiens
Database: Rat Genome Database disease ontology annotations
Identifier: DOID:9003006
Synonyms: VSD3
Parent terms: is a ventricular septal defect
Evidence codes: IAGP association of genotype and phenotype

Genes annotated directly (1):
- NKX2-5 (NK2 homeobox 5): IAGP from ClinVar; IAGP from OMIM; IAGP from ClinVar PMID:11714651; 7 more
